Organism: Arabidopsis thaliana
Source: Gene Ontology annotations
Aspect: molecular function
Evidence codes: IEA electronic annotation

Genes annotated directly: enables, IEA (12):
- AST56 (STAS domain / Sulfate transporter family)
- AST91 (sulfate transporter 91)
- SULTR1;1 (sulfate transporter 1;1)
- SULTR1;2 (sulfate transporter 1;2)
- SULTR1;3 (sulfate transporter 1;3)
- SULTR2;1 (slufate transporter 2;1)
- SULTR3;1 (sulfate transporter 3;1)
- SULTR3;2 (sulfate transporter 3;2)
- SULTR3;4 (sulfate transporter 3;4)
- SULTR3;5 (sulfate transporter 3;5)
- SULTR4;1 (sulfate transporter 4.1)
- SULTR4;2 (sulfate transporter 4;2)

GO term: secondary active sulfate transmembrane transporter activity
Enables the secondary active transfer of sulfate from one side of a membrane to the other. Secondary active transport is the transfer of a solute across a membrane, up its concentration gradient. The transporter binds the solute and undergoes a series of conformational changes. Transport works equally well in either direction and is driven by a chemiosmotic source of energy. Secondary active transporters include symporters and antiporters.
Identifier: GO:0008271
Synonyms: secondary active sulphate transmembrane transporter activity; sulphate porter activity
Parent terms: is a sulfate transmembrane transporter activity; is a secondary active transmembrane transporter activity
